Transcription factor: FOXB2 (forkhead box B2)
Species: Homo sapiens
Database: ChEA3 tissue library, lymphatic
Content: genes co-expressed with the factor in samples of this tissue

Co-expressed genes (300):
SP8, CEACAMP6, CEACAMP8, SKOR2, ZFHX3, ZIC5, STUM, NUTF2P3, CEACAMP7, RP11-43P8.2, RP11-9G10.1, RP11-477L16.2, RP11-554D15.2, MEGF6, RP11-21G15.1, RP6-191P20.3, RP11-731D1.3, FBXO39, VWF, KCNIP1, SNRPBP1, RP11-731D1.1, AC104650.1, RP11-861L17.2, RP5-1166A24.1,
RP11-95P9.1, FEZF2, RFPL4A, RPL12P24, MOV10L1, TIE1, MMRN1, RPL17P17, UBE2CP3, DDI1, RAB43P1, CRISP2, RP11-341A11.3, RP3-525L6.2, RP11-72K17.1, SPHK1, RP11-592H6.3, NOVA2, CEACAMP9, WIPI1, ABCA4, RP11-758I14.2, GNAT3, LAMB2, GNA14,
BMS1P13, NDUFB4P2, MYLK2, RP11-178C3.8, FLT4, CH17-8C20.4, NDRG4, RELN, PPP1R1AP1, MSMP, RP11-21M7.2, MYH10, TXNDC5, RPL35AP22, AC006499.2, RP1-106C24.1, ACVRL1, TRPC6, GXYLT1P3, RP11-345I18.1, RP11-713H12.2, EPHB4, UNGP3, PTPRE, RP11-280O24.3,
PALD1, AFAP1L1, BACE2, CTB-159G17.4, TMEM132A, HSD3BP5, F2RL1, QRICH2, AL137164.1, CTD-2372A4.1, RP11-45M22.4, AC005086.3, PIEZO2, GSTM3P2, RP11-356I18.1, GNS, PLSCR4, RP11-60E8.4, OSTCP8, EFEMP1, GSG1L, AC013286.1, SNRPGP12, RP11-299L17.1, THBS1,
EFNA5, CTNNB1, CYP2AC1P, ALDH1A1, RP11-560O20.1, PFKL, PSG10P, ANKRD30BL, GJD3, GRPEL2, FSCN1, CEACAMP4, RP11-87N3.6, PTGFRN, EIF1AD, FZD9, RBM17P2, RP11-390P2.2, RP11-321E8.8, RP11-108M11.3, SLC5A4, RP11-465I4.3, RP11-1029M24.4, AC109631.1, PPFIBP1,
BX842568.4, KRT18P12, C12orf71, RP1-85D24.1, KBTBD11, FAM174B, TFF3, RP11-126O22.11, RP11-544M22.13, THEM6, PHB1P2, CLDN5, LYVE1, PKHD1L1, LAMA4, APELA, CHCHD2P11, ELOBP4, RP4-630J13.1, GALNT18, NOX4, KLHL4, AC008264.4, PHACTR2, CYP26C1,
CTD-2375G15.1, RP11-927P21.4, HCG4P5, PPEF2, MRGPRX4, PSG7, PCDHGB4, OR3D1P, SH3TC2, PARD6G, ATP5PDP3, PSG11, USP22, P4HA3, TLL1, RP11-11A5.1, RP11-340C20.3, RP11-386M24.5, TFPI, FABP9, TGFBRAP1, USP13, ATP9A, YY1P1, HMGN1P33,
SERAC1, RBMXL3, GJC2, TNFRSF11A, CTC-470E21.1, RP11-142C4.5, KALRN, JUP, HEY1, RP11-487E1.2, PSG5, AC018696.1, NALCN, LAMC1, RNF152, CHST7, RP11-146D12.6, RP11-327I22.3, CBLIF, SDHCP1, RP11-428O23.1, TAF9BP2, RP11-126O22.10, KIF26A, PDE2A,
ANGPT2, RPS14P8, RP11-290L7.3, EML2, RP1-66H9.1, PIM3, KLHL3, BOLA2P3, NUTF2P5, TMEM204, ITGB3, RNF133, DOCK9, HERC2P3, ARVCF, TBC1D16, NXN, TAL1, PXDN, TIPE3, CEACAM16, ZSWIM1, BLZF2P, RP11-235P11.1, SRD5A3P1,
CPT1A, CYP51A1P3, RP11-426K3.1, FABP5P4, RPL34P21, RP11-45H22.2, NTN4, GCNT2P1, RP11-86K22.1, RP11-211A18.1, CTDSPL, HSD3B2, ARRB1, MID2, TBC1D8, RPS6KA2, ANKRD26P4, TMEFF1, PROX1, CTNNA1, AC006499.4, FZD4, ZNF704, RP11-180P8.5, FLRT2,
FLNB, PRSS48, RPL7L1P12, RPS29P22, GXYLT1P5, TMOD2, ATP6V1A, ANKRD30B, ASAH2B, KANK3, SULT1C4, BMP6, CTD-2146O16.1, TEKT1, PIEZO1, RPL31P58, GNG11, DNASE1L1, SLC1A6, RP11-342L8.2, SEC23A, RET, ZNF792, AC091180.1, RP11-459O16.7,
ZNF697, RP11-350D23.4, CELSR1, IGKV1OR-2, RP11-403D15.1, C2CD4C, ENO1P4, MTND4LP9, GJA1, HIC1, RP11-17G11.1, PGM2L1, ABHD17B, STON2, AC007312.3, ANO2, MEX3D, RP11-179D22.1, HSPG2, SPTAN1, SLC45A4, SLURP1, CCDC71L, KCTD17, RPL7L1P4
